# myositis

Organism: Mus musculus
Source: Mouse Genome Informatics, Mammalian Phenotype annotations of single-gene genotypes

inflammation of muscle; local accumulation of fluid, plasma proteins, and leukocytes in muscle

Genes whose perturbation gives this phenotype (23):
- App (amyloid beta precursor protein): App<tm2.1Ldad>/App<tm2.1Ldad> PMID:21103325
- Cd59a (CD59a antigen): Cd59a<tm1Bpm>/Cd59a<tm1Bpm> PMID:17034582
- Cebpb (CCAAT/enhancer binding protein beta): Cebpb<tm3Nerl>/Cebpb<tm3Nerl> PMID:19805133
- Col13a1 (collagen, type XIII, alpha 1): Col13a1<tm1Pih>/Col13a1<tm1Pih> PMID:11583983
- Dmd (dystrophin, muscular dystrophy): Dmd<mdx>/Dmd<mdx> PMID:26566673; Dmd<mdx>/Y PMID:17889902; Dmd<tm1Kmf>/Y PMID:26365037; 3 more
- Dysf (dysferlin): Dysf<tm1Kcam>/Dysf<tm1Kcam> PMID:21060153
- Itgb3 (integrin beta 3): Itgb3<tm1Hyn>/Itgb3<tm1Hyn> PMID:17184791
- Lama2 (laminin, alpha 2): Lama2<tm1Eeng>/Lama2<tm1Eeng> PMID:20876525
- Large1 (LARGE xylosyl- and glucuronyltransferase 1): Large1<myd>/Large1<myd> PMID:939913; Large1<myd>/Large1<myd> PMID:7602333
- Lpo (lactoperoxidase): Lpo<em1Zlu>/Lpo<em1Zlu> PMID:34127712
- Myh4 (myosin, heavy polypeptide 4, skeletal muscle): Myh4<arl>/Myh4<arl> PMID:22199023
- Pax7 (paired box 7): Pax7<tm1.1(HBEGF,-EYFP)Mal>/Pax7<+> PMID:21828093
- Rela (Rela proto-oncogene, NFKB subunit): Rela<tm2.1Gho>/Rela<tm2.1Gho> PMID:20713516
- Relb (Relb proto-oncogene, NFKB subunit): Relb<tm1Brv>/Relb<tm1Brv> PMID:7834753
- Scn3b (sodium channel, voltage-gated, type III, beta): Scn3b<tm1a(KOMP)Wtsi>/Scn3b<tm1a(KOMP)Wtsi> PMID:25340873
- Sgcb (sarcoglycan, beta (dystrophin-associated glycoprotein)): Sgcb<tm1Oza>/Sgcb<tm1Oza> PMID:10441321
- Sh3bp2 (SH3-domain binding protein 2): Sh3bp2<tm1Bjro>/Sh3bp2<tm1Bjro> PMID:17218256
- Socs1 (suppressor of cytokine signaling 1): Socs1<tm2Wehi>/Socs1<tm2Wehi> PMID:11606785
- Stim1 (stromal interaction molecule 1): Stim1<tm3Ics>/Stim1<+> PMID:30576443
- Syt7 (synaptotagmin VII): Syt7<tm1Nan>/Syt7<tm1Nan> PMID:12925704
- Tgfb1 (transforming growth factor, beta 1): Tgfb1<tm1Doe>/Tgfb1<tm1Doe> PMID:1436033
- Trex1 (three prime repair exonuclease 1): Trex1<tm1Tld>/Trex1<tm1Tld> PMID:22284419; Trex1<tm1Tld>/Trex1<tm1Tld> PMID:27496731
- Ttn (titin): Ttn<mdm>/Ttn<mdm>; Ttn<tm1.1Isrd>/Ttn<tm1.1Isrd> PMID:20855473

Identifier: MP:0004510
Synonyms: muscle inflammation; skeletal muscle inflammation; striated muscle inflammation
Parent terms: is a increased inflammatory response; is a abnormal muscle physiology
